NONHSAG032315
Homo sapiens, miEAA, NPInter precursor

microRNAs (2):
- hsa-mir-148a
- hsa-mir-148b
